Organism: Mus musculus
Source: MSigDB 2026.2.Mm, Mammalian Phenotype Ontology

Members (19):
- Tet2 (tet methylcytosine dioxygenase 2)
- Sh2b3 (SH2B adaptor protein 3)
- Hhex (hematopoietically expressed homeobox)
- Ikzf1 (IKAROS family zinc finger 1)
- Gfi1 (growth factor independent 1 transcription repressor)
- Spi1 (Spi-1 proto-oncogene)
- C1qtnf4 (C1q and tumor necrosis factor related protein 4)
- Abcg1 (ATP binding cassette subfamily G member 1)
- Gt(ROSA)26Sor (gene trap ROSA 26, Philippe Soriano)
- Epsti1 (epithelial stromal interaction 1)
- Cbfb (core binding factor beta)
- Senp1 (SUMO1/sentrin specific peptidase 1)
- Rb1 (RB transcriptional corepressor 1)
- Mmd (monocyte to macrophage differentiation-associated)
- Cd82 (CD82 antigen)
- Arid4a (AT-rich interaction domain 4A)
- Inpp5d (inositol polyphosphate-5-phosphatase D)
- Msmp (microseminoprotein, prostate associated)
- Csf1r (colony stimulating factor 1 receptor)

Gene set: MP_ABNORMAL_MONONUCLEAR_CELL_DIFFERENTIATION
atypical production of or inability to produce a leukocyte with a single non-segmented nucleus in the mature form
Exact source: MP:0002445
